positive regulation of dermatome development
Macaca mulatta, Gene Ontology annotations

Any process that increases the rate, frequency, or extent of the progression of the dermatome over time, from its initial formation to the mature structure. The dermatome is the portion of a somite that will form skin.

Identifier: GO:0061184
Parent terms: is a positive regulation of embryonic development; is a regulation of dermatome development
Regulates: positively regulates dermatome development
Aspect: biological process
Evidence codes: IEA electronic annotation

Genes annotated directly (3):
- WNT1 (Wnt family member 1): involved in, IEA
- WNT3A (Wnt family member 3A): involved in, IEA
- WNT4 (Wnt family member 4): involved in, IEA
